osteogenesis imperfecta type 8
Homo sapiens, Alliance of Genome Resources disease annotations

An osteogenesis imperfecta that has material basis in mutation in the P3H1 gene on chromosome 1p34.2.

Identifier: DOID:0110336
Synonyms: OI8; OI, TYPE VIII; osteogenesis imperfecta type VIII; P3H1-RELATED CONDITION
Parent terms: is a autosomal recessive disease; is a osteogenesis imperfecta
Evidence codes: IAGP association of genotype and phenotype; IEA electronic annotation

Associated genes (1):
- P3H1 (prolyl 3-hydroxylase 1): implicated via orthology, IEA based on P3h1 (Mmu), p3h1 (Dre) | implicated, IAGP
